Organism: Mus musculus (genes given as human orthologs)
Source: Harmonizome dataset Allen Brain Atlas Adult Mouse Brain Tissue Gene Expression Profiles
Set type: tissue
Association: gene-tissue associations by differential expression of gene across tissues
Measurement: gene expression by in situ hybridization

High expression (933):
KRABD3, ATP1B2, KNDC1, ACOT2, RPTOR, MAPKBP1, CBLL1, EHD2, LIN28A, CADM3, CDKN1B, CNTN6, KMT2A, ZNF787, PIGG, PHC2, GRIA4, APPL2, MAB21L4, PREX2, CEP120, MTCL1, C1orf21, UAP1L1, ZNF445,
KCNN3, MRTFB, EN2, APH1B, IMPDH1, THAP12, PCBP4, ITPRIPL2, CASQ2, MAZ, TBX3, FOXK2, THRAP3, PI16, PPARGC1B, ST8SIA5, CCNK, MYBPC1, NR1I2, LRIG1, DPF3, SNRNP200, DIPK2A, CLCA4, PAQR6,
PPFIA1, B3GNT5, DCUN1D5, LHPP, CEP126, FAM78B, SFXN5, HIPK2, FGF7, CDC42BPA, MLPH, GPR180, ATXN7, PRSS57, GPR37L1, CHN2, RPRD1B, COXFA4L2, GRIK2, CNR1, ABLIM1, B3GALNT2, G6PD, RNF19B, HCN4,
DUSP10, CCL3L3, ARHGAP5, TMEM47, PALM, ZNF780B, RELA, CORO2B, FOXP4, POLR3K, TMBIM1, PDE5A, CALHM2, TSPAN11, NAT8B, UBN2, STRN3, UBE2L3, RBL2, GDF10, NEUROD1, TMEM201, FAM107B, PCSK6, LOC100507656,
CERK, MIA3, RCOR2, DGKZ, RMDN3, PRKG1, PROP1, ARRB1, SRD5A3, ARHGEF37, RICTOR, RO60, DAO, PTCHD4, JUP, PMM2, GPR63, PROK2, MRPL9, RELN, HOPX, TIMP4, SESTD1, SLC4A4, PEX13,
TEX261, CYTH3, DRG2, PCP2, PSPC1, PTPRZ1, SLC41A3, YPEL2, ALPK2, SVIL, BTG1, TJP2, RIMS2, HOMER3, CD248, INTS6, NREP, SPRY3, FNIP2, KRT76, CEP76, MTSS1, PPP1R17, METRN, OR1L8,
DAP, SLC1A6, RNF112, KCNT1, SMC3, LCAT, HBEGF, KITLG, LAMTOR3, SLC22A4, LRRFIP1, PCDHAC2, ETV1, FAM107A, CDH22, XRCC1, RDH11, ZIC1, TRPC3, ATP2A3, HK2, CBLN1, BCAR1, LGI4, SLC9A3,
ZNF526, PIGS, PLEKHD1, PIM1, MMP24, HNRNPL, PTPRA, UBASH3B, PITPNM1, NWD1, CATSPER1, GRM4, ARHGAP31, LHX1, SYNDIG1, POGK, THEM4, PAXBP1, SPTB, CALU, SFR1, HSD11B1, HERPUD2, CXCL14, PIGK,
EDNRB, SNRK, NAV2, TREML1, INTS11, GNG13, H4C16, MRGPRX4, ZDHHC14, VPS13B, UGGT2, SYBU, ARAP1, PPP6R2, KCNC1, ZNF775, SYNE1, KHNYN, MYORG, ORAI3, PIEZO1, AFF1, PHACTR4, ASTN2, TTLL5,
GLI1, DUSP5, PDHX, SLC20A2, CCDC28B, CHERP, CDC42EP4, PTPRR, GALNT13, SCRN1, KCTD2, GAREM2, VIM, INPP4A, MPP3, GDPD1, CUL3, CNPPD1, A2M, KRT27, GRIN2C, EFHB, PRPF38B, ERC1, DGKD,
INPP5E, CRTAM, MTCH2, NEXN, STK17B, SMG1, DIDO1, EMC7, SLC25A18, TMEM94, NPAS3, PATJ, SAXO5, GRID2, THSD7A, IDE, DIPK1B, SLC25A40, KIT, GSKIP, PSD2, PRAG1, MRPS15, PLXDC1, ACSBG1,
PRDM16, CRHR1, CCNT2, DNM3, ITGB1BP1, SMARCD2, ALS2, SEPTIN2, PDCL, PPDPF, CEP72, PHF8, GSAP, ODF2, PTPN13, CBLN3, PDP2, TSPAN31, GNA13, GIT2, TOMM40L, ST3GAL2, CHD7, DCK, SCN2B,
MLLT6, ZNF687, EXTL2, IL16, SLC6A1, RUSC1, HEPACAM, KCNA6, PTPN9, RAPGEFL1, HDAC8, P2RX4, CEP295NL, TREH, SLC35D1, RGL3, FAM117A, KCNIP4, SLC35C1, RRP1B, SOX15, WNT3, ARHGAP26, TRIM10, ACKR1,
TMEM109, VWCE, FGD3, ATN1, CELF4, JMJD1C, NEUROD2, STRIP2, PCDHGA9, HYLS1, EXPH5, FMOD, TST, EEF1AKMT1, SAT1, NTM, CABP4, BTBD3, ITCH, RFX4, RMND5A, GLDC, PLEKHG2, SELENON, CDK5RAP2,
PTPRM, MRPS25, STAC, PHF3, ZRANB1, HIPK3, LURAP1, LXN, AQP4, POLR1B, IER3, HIF3A, SLC7A8, CARD6, OPN3, SHANK3, PAGR1, CLDND1, CDH15, DEGS1, MYBPC3, TSPAN15, DIRAS2, SYTL3, ANO6,
VPS37D, PCGF2, TMEM64, MAN2A2, DIPK1C, ZBTB46, ELOVL2, PDE9A, ZNF142, BRPF1, MAX, ARHGAP20, UQCR10, HOXA3, PCDHGB2, PEPD, PCDHGC3, ZNF394, RPS6KA1, KCNK10, HPCAL1, LRP8, TXLNB, TMEM41A, RNF43,
PLPP6, MTUS1, HES3, SELENOS, PCED1A, SLC1A3, MCC, ASPH, SMOX, CDH18, PKP3, WIZ, WSCD2, SRRM4, DDX17, LALBA, CAMKK2, MPEG1, ABCG1, CALB2, COX17, SAMD8, RAD9A, DUS3L, FAR2,
THOC7, PCDHGA8, RNH1, RGS8, IPO5, UBL7, SNAPC3, PPM1B, LRRC20, AKT2, SLC66A2, SKI, SLC7A10, NTN1, TAF1C, EBF1, PPP2R5B, ST8SIA2, WNK2, VGLL3, ATXN7L1, GOLGA7B, LIN7A, PLP2, ZNF219,
RXYLT1, SPSB1, EXOC6B, COL18A1, DOCK9, QRSL1, PTPN22, PLA2G7, LAPTM4B, PAPPA2, LGR4, KIF13A, TMEM145, ARFGAP1, PWWP2A, KHSRP, AGTRAP, CHML, PSEN2, PYCR1, DYNLT1, MANBA, THOC2, SEC61A1, CHD8,
MYEF2, CELSR1, PTAR1, C1QTNF12, KATNB1, BOC, SRI, SEC31B, SRSF11, PHF2, SIX2, EML5, BCL6, TOLLIP, ARFRP1, SGMS1, BRD10, TEX2, DPP6, MIER1, HTR1B, SCNM1, PHACTR3, SPECC1, PSORS1C2,
TSPAN9, TFCP2L1, SYNE2, HECTD4, SPHKAP, MYO10, GLIPR1L2, HERC3, BATF2, DCAF6, DYTN, TOB2, SLC9A5, PPP1R16B, ARAP2, GFM2, FOXO3, PPT2, DACH1, C20orf141, POLE4, CNDP2, TNC, COMMD2, TRIM29,
IGFBP5, OPA3, LUZP2, MPZL1, STK36, CCNI, RAB5B, LOC390937, CTHRC1, H1-0, PHF5A, CYP4F12, PLEKHO1, WFDC5, NRG2, PLA2G2E, DARS1, FRS2, SNX17, GFY, ADAMTSL1, FAAP100, CA5B, DNAJC3, MMP25,
ZIC2, ZFP36L1, CKAP4, NOBOX, TUT4, CEP85, PPP6R1, DDIT3, RPS6KB2, PALS2, TRIL, FOSL1, PTPRC, ZNF799, RAB43, AIFM3, PRIMPOL, SERINC2, KMT5A, CNOT4, SRL, PAX6, PLA2G2F, MRPL49, GTPBP10,
TLNRD1, TMEM132A, BTBD1, CNKSR3, PCDHGA1, GPR137C, CENPN, SRGAP2, MALT1, SON, INPP5A, GPRC5C, SHISA6, ZEB1, NFE2L3, LRCH1, HTRA1, EIF2AK2, ZMIZ1, COL5A1, TM6SF1, TOP2B, PPTC7, GAB2, PLTP,
ITGA3, PIGC, CDIN1, TMEM89, MSI1, SCFD1, WHRN, PELP1, HOXD1, PKD2L2, ARHGAP33, PUM2, IK, LINGO3, PLXNB2, AUTS2, WDR20, TPST2, IGLON5, EXOSC1, STEAP2, SRRT, IFT140, HCN1, MAST1,
RIMS1, ERRFI1, FZD1, SPOP, PIK3CA, CHGB, ITGA2, RAF1, ICMT, LHX9, MPIG6B, FBXO24, GM2A, RADIL, MGAT2, C1orf198, TMEM135, CRKL, PORCN, ABCD3, NEURL1, CSDC2, ZNF608, TM2D2, CDK17,
CASR, GBF1, PTPRB, PHACTR2, PARP6, ADPRHL1, RIMS3, TIPE2, GOPC, CREG1, RABEP1, FURIN, RGMA, PC, YIF1B, ECE1, ARL4C, AP1AR, NYAP2, STAP2, ASRGL1, PLEKHO2, TFF1, ATL2, PLPBP,
ITFG2, UNK, TMX3, GNAQ, TCF20, MIER3, LMNB2, CIZ1, USP6NL, C18orf32, FGF14, HSPA14, GOLPH3, BCAR3, ADAM11, RNF182, MEGF10, TAF9B, CCL13, JRKL, AKT1S1, MESP2, OR1S1, DTX1, DBNDD2,
KCNIP1, DVL3, NHSL1, MS4A1, NALF1, SMARCC2, SCNN1B, FREM1, ANXA6, ELAVL3, SALL2, SYT12, CA4, FRMPD4, VMAC, FABP2, KCNK13, INPP5B, UPF1, GIPC2, SNED1, RUNDC3B, CTBP2, PCDHB8, ZNF3,
FNBP1, PAX2, GOLIM4, VAMP3, TMEM204, ELOVL4, INPP5J, NFIC, PSCA, SKIC3, AIG1, RGS5, DMRTC2, SUZ12, PIK3R3, GRM1, FSHR, RPRD2, SLC35E4, ZNF717, PRMT2IP, TTLL4, MFSD12, ZNF32, CDK16,
NUMA1, SUN1, HCN3, PCDHGA3, AMER3, OGG1, CNBP, SLAIN2, PIGT, PCDHGA5, CLEC16A, PEX10, PES1, PDE6H, BZW2, HOXC13, RAB21, SLC2A1, OPTC, THEMIS, TLCD3B, KY, TBKBP1, TRIOBP, FRRS1L,
MGAT5, RAG2, CYP26B1, RHOD, KLF3, MARCHF4, NECTIN1, LHX5, ARHGEF26, ZBTB7B, KCNG4, CCDC137, CCNDBP1, TRIM3, ATP13A3, HNRNPLL, HOXC8, PVALB, GID4, RAB34, NUMB, PNPLA3, PXN, TMEM80, INCENP,
FOXA2, ORAI2, RORA, CNPY1, TFAP2B, LRRC63, SFXN4, MOB4, SYVN1, CDKN1A, ELF3, FBXL3, CKMT2, HEG1, ZP1, SMC1A, BICDL1, PLCB3, HHEX, GPC6, ZBTB44, ZNF266, ABHD3, RAB3D, NAAA,
ATF7IP, CD70, CCDC88A, COL5A3, HTRA3, FXR2, CCDC90B, SLC24A4, GPD1, COL27A1, GJA1, TIGD5, SEC14L2, TLE3, PLCH2, ALOX5AP, PCDHGA6, IGF1R, LSMEM1, HUNK, DNALI1, DNER, LATS2, IFTAP, TCP11X2,
CLMN, PATL1, PHGDH, LFNG, MXRA8, CDCP1, DNMT1, DBI, CAPN15, CIRSR, CDC42EP1, LRRC71, LY75, PLXDC2, CLCN7, ULK1, MAPKAPK2, SIL1, IFNGR2, TMEM253, VASN, SAP130, HEATR5A, TMEM108, TBC1D4,
VLDLR, TMF1, INTU, SHPRH, GFOD1, NT5M, GAPT, RAB5IF, NHERF1, ETFB, PCDHGB4, HEY2, ZNF521, FAM167A, TMEM33, ZNF385A, MTMR4, PCNX4, PBX1, USP28, RPH3A, DACT1, PIKFYVE, SEL1L3, SVEP1,
CXCR1, GAL3ST3, TPRKB, ZSWIM9, E2F3, TUBGCP4, TFIP11, FNDC5, RYR1, DNAH6, MFAP3L, TMEM225, PCDHGA4, KDM5C, WASF3, ITGA6, SAYSD1, ID4, ID2, SERPINB9, PCDHGA2, ELOVL6, NLRP10, C20orf173, KLHL9,
INTS12, MRGPRG, ERVFRD-1, ODR4, CD79A, MAP3K14, NUP153, ZNF865

Low expression (653):
KISS1, TSPAN10, RCC1, RALGPS2, N4BP2L1, ANKRD17, SH3GL3, ADRB1, CALCRL, SFXN2, PGM2, BCL2L2, NARS2, DCXR, TERF1, XPO7, ZNF524, MRNIP, B3GALNT1, MTIF2, AURKC, NLE1, TXNRD2, COMT, MACIR,
LRRC25, CATSPERZ, GABRR1, CHEK1, TIPIN, PCGF6, MED7, ARPC1B, PRF1, LANCL2, TFPT, KISS1R, FOXM1, CYP8B1, CXCL13, PTPN11, EXOSC2, PAK3, ARHGAP19, TSLIG3C, PHKA2, BARD1, MYPN, UNC119, GRPR,
BEND7, ATXN7L3B, IL20RB, ASXL3, CDC42EP2, PPP2CB, STRIP1, RPS15, PLA2G6, NOL3, POLR1H, ARR3, XPO1, ZNF189, ASPDH, PTH2R, MC4R, MATCAP2, LMBR1, FUCA2, CDRT4, HTR2A, PRPF38A, CDC14B, TANGO2,
DUSP26, NR0B1, PPP1R12A, LIME1, ATL1, TUBA1B, MBL2, FABP5, SART1, NUDT15, THOC3, DSG1, ZFP64, ACOT12, ARPC1A, XXYLT1, DHX30, YBEY, CARD11, WDR47, LTO1, SSH3, RPS19, PRDM1, POU2F2,
SLC1A1, KLK9, EIPR1, RFC4, KCNT2, DEDD, LMBRD1, CD300LB, CAPN6, DDI2, KLHL5, PPFIA3, OR8H1, PSMA7, IL18R1, DR1, GNG2, NVL, IL18BP, TBC1D14, SERPINB13, CASP4, FSCN2, SLC22A1, CSNK1E,
CD2BP2, GGA2, PRICKLE2, MTAP, F8, NUDT16, HSD17B13, ASPHD2, RAB27B, DNAJC13, FTSJ3, KLHL21, PDE1A, RIOK3, HOXA4, RAB9A, FDFT1, RBM19, TRPC6, ADCK5, UHRF1, C3orf52, DNAJC8, EVI2B, CRTAC1,
ARMC12, ENAH, VSNL1, HSP90AB1, MEMO1, NANS, SWI5, DUSP19, CD3E, CARM1, LEF1, OR2T8, PLK4, SLC17A8, SYN1, NDUFS6, GTSF1, TRAPPC6B, FANCL, MYH11, MLLT11, SPDEF, CAAP1, RPS28, AHRR,
MYL6B, SNAPC1, MPO, CETN2, SSBP4, TP53INP1, RPS23, ADD1, FLJ22184, CCDC32, CDC14A, GDF5, DENND4A, RIMBP2, ASH1L, HS6ST3, LINS1, AKAP1, RBM6, CPA4, NECTIN3, ENTPD5, SAP18, WNT11, SMURF1,
BMAL2, GPR61, DRC3, ARFIP2, CNNM3, ZFYVE19, CCN4, C1orf54, HNRNPD, LINGO1, CD5, ALX3, AASDHPPT, PTF1A, WDR4, UGT2A1, CMTR1, ARHGDIA, STMN1, RPS21, ACTL6B, ARHGEF25, NSUN2, HOOK2, UBE2E3,
ADCK1, PLD3, EVC, PDLIM7, CCDC28A, ARF5, UGT1A3, ARHGAP4, RGS4, PPARA, NDUFB9, GPC1, NKAPD1, RPL5, EZH1, YME1L1, KDM4B, BMP4, NMT1, CCNB3, GCLC, CSMD1, SLCO1A2, GALNT16, CHCHD6,
TAF9, MTERF2, REXO2, GTF3C5, CACNB1, RALYL, NECAB1, MAGEB16, GSTM3, NHLH1, RASSF7, HOMER2, CCL4, SEC61A2, ALDH1B1, TSEN34, AMACR, DPP4, MYOCD, TWF2, FAM241B, PPIA, AK5, GNL1, CCN5,
RPL23, KCNV2, TLX1, WDR1, ZFP42, DDX39A, UNC45A, SRPX, NUDC, SLC6A7, WNT2, POLR2K, SNX11, DYNLL1, TXNDC5, EXTL1, MARCKSL1, NEIL2, POMGNT2, TMEM179, FBXO45, IL27RA, CYB5B, NOL12, PDLIM1,
CREM, GABRB3, NUDCD3, NUCB2, RNF183, SERPINI2, FBXO32, AFG1L, DLX6, CEP63, HINT2, ACP2, ARL5A, GRIN2B, SIDT1, TRO, RBL1, IL4, TOR1AIP1, P2RY12, OR4Q3, HACE1, BNIP3L, CYP51A1, MYH4,
CWC25, PAH, MTMR6, STXBP6, RIOK2, MTERF4, BTRC, RRP7A, SH3BP5L, INSYN2A, TRRAP, PNMT, MAGI3, GALNS, LRFN3, RMDN2, AURKA, VPS54, CDH8, ZNF410, N4BP2L2, GABRB1, VPS37C, ASIC4, EPM2AIP1,
FGR, APLP1, POLR2C, BID, ATP11B, THBS3, AGBL4, LMAN1L, FAM171B, WDR74, PUS10, FRAT1, RAB27A, GIMAP8, PRKAR1B, CLCF1, KLHL10, DNAJB9, RALBP1, NUDT1, CLEC12A, PAOX, PLD4, COX7A2, PPIF,
NT5DC2, ARF6, ALK, HGFAC, EXOSC7, ANKRD10, RABEPK, PKN1, SPEG, DMTN, NOP16, GFPT2, MMACHC, AP2S1, SMC5, PNMA2, LTA4H, TGFB1I1, HCAR1, ASCC2, NME3, PCNA, LOC102723545, FEN1, KCNMB3,
CST6, ABHD17C, ZSWIM6, CHRM3, FCER2, SERPINA10, CACNA1H, CUTC, PLGRKT, FAM120C, SLC22A17, MAP1S, TSPO2, FBXO22, PARVG, EIF3C, SLX9, NTPCR, COX7A2L, CYP3A5, BNIP2, UCHL1, PEX3, BSCL2, SASS6,
TMEM125, CST5, MFAP2, MRM2, B4GALT3, HRAS, ZXDC, MRGPRD, PADI6, TCTN3, GADL1, BNIP3, ARHGAP45, TUBB2A, DENND1C, ARPC5, PFN2, ULK3, GBX2, SNTG1, HK1, DBNL, TMEM175, CCDC81, VPS28,
POC1A, GUCY2C, ADD2, MATN4, HERC2, TUBG2, CFAP77, CD200R1, AMOTL1, ALOX12, PITHD1, THAP4, C14orf180, METTL22, ADAM20, HNF4A, CDO1, BEND5, KTI12, ALDH3A1, COG2, BAG2, TCEA2, DUS1L, ATP1B4,
RPS6KA4, SNAPC5, AP2M1, AMHR2, SLC13A1, MYL6, ENTPD1, C1QTNF6, ASIC3, TESMIN, DKK3, TBC1D10B, NPHP1, SLITRK6, WEE2, PHF23, TCAF1, LEPROT, BAMBI, GABRA3, FERMT1, PTPRH, KANSL2, RSU1, CENPB,
HEATR1, ALG6, CHIC2, EID3, MRTO4, ANKRD46, RBSN, PFKL, WDR12, ADAT1, GPRASP3, IRX3, GNA14, NRP1, TWSG1, PEX12, ANAPC4, CPLANE1, KHK, CHMP1A, YPEL3, OBI1, LRRC45, CRK, KCNA5,
MEST, IL34, ZBED5, SHTN1, CLTA, ECSCR, MYCBP2, SUMO1, SCOC, NDUFC2, ASCL2, IL27, OMA1, KRT23, PRDM9, ATG2B, FAM3C, SULF2, FBP2, METTL27, DACT2, TMEM131L, SPATA31F1, INTS10, HCRTR2,
PRELID1, NR2C1, FTO, TMEM248, RIC8A, PGAP1, ARID3B, DOCK2, ERH, CNOT10, LRIT2, SPATA16, ACCS, LRP3, MRPL32, PAFAH1B2, HBS1L, ZNF250, CIAO3, ANKRD11, ERBB4, MIOX, TEX10, ACO1, HTR1A,
TREX1, TRMT6, AP1S1, FAM110A, AMFR, PRSS12, TOMM20, PPP1R35, UTP4, PECR, MATK, SLC15A1, CAMTA1, GRIPAP1, EEIG1, G3BP2, FBF1, CMSS1, ATP6V0C, FMO1, KCTD4, CLEC4A, CA3, SLX4, PCYOX1,
NPY1R, SIRT3, RAD54L, SHOC2, HNMT, HP1BP3, PAM, IMP3, GPR68, CCL21, COX15, NXNL1, COA3, SLC2A9, ABCD1, CEP170B, CDK9, NT5C, RSPH4A, TRA2B, DMXL2, MS4A6A, CAPN7, ARHGEF16, DDHD1,
ZNF655, KIAA1328, DYNC1LI1, CEP250, SLC51B, DDX42, BNIPL, CSTF2, FAR1, THRA, APC, NSG2, CCS, ROBO1, KCNK9, PTPRN, ATP12A, ERLIN1, RERG, USP11, LGALS12, IGF2BP1, TRPC5, ST7, DHX57,
S100A10, SND1, CREBRF

Gene list: mantle zone of cerebellar vermis
